GO term: ribosomal small subunit biogenesis
Species: Arabidopsis thaliana
Database: Gene Ontology annotations
Description: A cellular process that results in the biosynthesis of constituent macromolecules, assembly, and arrangement of constituent parts of a small ribosomal subunit; includes transport to the sites of protein synthesis.
Identifier: GO:0042274
Synonyms: ribosomal small subunit biogenesis and assembly
Parent terms: is a ribonucleoprotein complex biogenesis; part of ribosome biogenesis
Child terms with annotated genes: ribosomal small subunit assembly (14); maturation of SSU-rRNA (52)
Aspect: biological process
Evidence codes: IBA biological aspect of ancestor; IEA electronic annotation

Genes annotated directly (2):
- AT3G49990 (Low temperature viability protein): involved in, IEA; IBA
- IMP4 (Ribosomal RNA processing Brix domain protein): involved in, IBA; IEA

Genes annotated directly: involved in, IEA (7):
- AAK6 (P-loop containing nucleoside triphosphate hydrolases superfamily protein)
- AT1G06720 (P-loop containing nucleoside triphosphate hydrolases superfamily protein)
- AT1G10490 (GNAT acetyltransferase (DUF699))
- AT1G69210 (Uncharacterized protein family UPF0090)
- AT2G46230 (PIN domain-like family protein)
- AT3G57940 (GNAT acetyltransferase (DUF699))
- AT5G41190 (RNA-binding NOB1-like protein)

Genes annotated directly: involved in, IBA (11):
- AT1G15930 (Ribosomal protein L7Ae/L30e/S12e/Gadd45 family protein)
- AT1G48830 (Ribosomal protein S7e family protein)
- AT2G07734 (Alpha-L RNA-binding motif/Ribosomal protein S4 family protein)
- AT2G32060 (Ribosomal protein L7Ae/L30e/S12e/Gadd45 family protein)
- AT3G02560 (Ribosomal protein S7e family protein)
- AT5G05210 (Surfeit locus protein 6)
- AT5G15200 (Ribosomal protein S4)
- AT5G16130 (Ribosomal protein S7e family protein)
- AT5G39850 (Ribosomal protein S4)
- rps4 (ribosomal protein S4)
- RPS4 (Disease resistance protein (TIR-NBS-LRR class) family)

Further genes annotated to more specific terms (57):
AT5G03850 AT1G69070 RPSAb AT3G02080 emb1688 AT3G10530 TOZ RPS28 AT3G52580 AT3G21540 AT3G51270 AT3G11510 AT1G26530 AT5G27700 NOF1 AT2G01640 FAS4 EMB2271 PUM23 AT3G60770 AT5G18380 LSM6B P40 AT4G28200 AT1G22270
AT2G36160 AT4G30990 AT3G09720 AT1G78190 YAO AT5G61330 AT3G06530 AT5G14050 AT5G22100 EMB2762 LSM6A SVR1 PWP2 AT5G15520 AT2G37990 AT3G11964 AT3G28230 RPS13A AT3G10090 AT1G67460 AT2G09990 AT5G38720 AT5G66470 EDA7 AT5G20160
AT3G53890 POP1 AT3G04230 EMB2777 AT3G24080 AT5G61170 AT1G30960
